Myeloid Leukocyte Differentiation (GO:0002573)
Homo sapiens, Enrichr library GO Biological Process 2026

Set type: genes annotated to a Gene Ontology biological process
Resource: http://www.geneontology.org/

Genes (85):
THOC5, HLA-DRB1, PDE1B, IL34, KIT, TNFRSF11A, LIF, UCP2, TYROBP, FARP2, RUNX1, EPHA2, CSF3, TREM2, CEBPE, DHRS2, SRP54, PIK3CD, IL31RA, IL1B, CSF2, GLO1, IL4, DCSTAMP, MYH9,
IL20RA, IFNG, MAPK14, PIR, IL20, NPM1, OSCAR, SBNO2, VEGFA, CSF1, IL1RAP, GATA3, F2RL1, IGSF23, IL33R, ARID3C, FOXP1, PARP1, CBFA2T3, PDE2A, CLPB, BMP2, CCL19, CEBPA, CDC42,
IL33, BATF2, PRTN3, IL20RB, CASP8, SLC4A2, SNX10, IL15, IL1A, CAMK4, BATF3, GAB2, GPR183, CFLAR, OSTM1, BATF, SOCS1, IFI16, CD4, TNFSF11, IL1R2, LGALS9, MMP9, CCR7, UBD,
RXRA, MT1G, CSF1R, SRC, TGFBR2, SPI1, SIRT1, BMP4, PPARG, EFNA2
